Organism: Homo sapiens
Source: ChEA3 tissue library, heart
Content: genes co-expressed with the factor in samples of this tissue

Co-expressed genes (300):
MON2, LARP4, ZBTB11, TRIP11, CHML, ZDHHC2, TRIM2, EIF2AK2, ZNF385D, FBXL4, TMEM168, HMG20A, DOCK5, ANAPC4, KCNV1, SHE, METTL16, PPM1L, TRMT5, REV1, SCLT1, STAU2, PNPT1, PPP2R1B, CENPL,
ARHGAP10, DAND5, IQCB1, VRK1, PDCD6IP, CYP20A1, PDE8B, METTL3, FYTTD1, FNDC3A, RP11-321N4.5, HNRNPA3P7, RP11-1109M24.13, EEF1DP4, KAT8, AARS2, GCNT4, GABRA2, BROX, MTFR2, GRAP2, RP11-894J14.5, ZNF667, GALNT6, MUC16,
PAK6, TRDMT1, BRCA1, ZNF641, MARK3, PLEKHA8, HOXB4, ARL1, C3orf38, EVI5, SVIP, BCAP29, LSAMP, LEPR, WDR41, ZNF10, ZNF175, SLC30A4, C5orf24, CCDC149, UBXN4, SPATS2, LGR6, RPAP1, PLA2G6,
GTF2I, CES3, TSPAN10, PHF3, EFNA5, CSTPP1, IFNGR2, CTD-2369P2.10, UQCC1, LAT2, REDIC1, RUNDC1, ZNF20, KIAA1549, SETD1B, MOB3A, C1RL, TMEM119, NSRP1, ZBTB37, PF4V1, RP11-889L3.1, VDAC1P5, PARP1P1, PRPS2,
LPP, GPR22, SNRPCP3, PIP4K2A, CPB1, AFF4, CCDC162P, GJB4, ALMS1, MGAT5B, IRAG2, HYCC1, RGS11, PINX1, NRG2, ZNF672, FUNDC1, ZNF335, HMBOX1, ADGRE5, ZNF292, CEP120, MAD2L1BP, UXS1, LRP2BP,
ARHGAP35, RFC2, FNIP2, EMC3, HIRA, H2AC18, NCBP2AS2, RC3H2, DOLPP1, RPUSD3, MCU, DNAAF5, YPEL5, YTHDF2, PLEKHG4B, NCK2, TRIM41, DEDD2, TMX3, G3BP1, H2AZ2, MAPRE1, ANKS6, TSG101, MYLIP,
CUL3, PDCD4, DESI1, LNPEP, SPINDOC, CLK1, AP1G2, TAB2, BCLAF1, STK4, H2BC4, RNF180, TPR, MAVS, ZC3H12C, DYM, UBA2, IMPA2, ARHGAP5, BRD10, APC, YIPF4, NCOA4, SIPA1, MAGT1,
ASH1L, MKLN1, ST3GAL6, MAP3K11, ROBO1, UBR1, NRAS, CMIP, TRPM7, AKAP11, FGD4, KATNAL1, FNIP1, HECTD1, EMC1, DEF8, MAP3K2, ARIH1, UBR3, SNX13, ARFGEF2, DNAJC5, DENND1B, BMPR2, ZYG11B,
MYO9A, EGR3, VCPIP1, N4BP2L2, SOS2, ZNF91, NHLRC2, RNF220, DDX60L, ANKAR, STAM2, ZNF562, MATR3, ANPEP, PIK3CA, AKAP6, CEP350, NFATC4, SPG11, NCOA2, MTMR9, ATE1, LCLAT1, WNK1, ATRX,
MPDZ, MAPRE2, SCAF11, BDP1, NFAT5, DMD, PDCD5, PHC3, SH3BGRL, ITFG1, VWA8, TMEM170B, HCFC2, KLF12, UBR2, RASSF9, ARHGEF12, RASAL2, RICTOR, KNL1, GAN, CTNNA3, SLK, BRD9, CRYBG3,
C6orf163, PCM1, LMBRD2, ZFYVE16, GDAP2, USP45, DST, MAP4K3, SETX, ZNF407, NCKAP1, OPA1, FAM135A, NFIA, LATS1, HIPK3, ZNF680, CAMSAP2, SECISBP2L, ZNF559, TRAPPC8, HECW2, DPP8, PURA, ABCC9,
PPP1R9A, MLH3, KLF13, ZNF780B, TMOD2, ANK2, PRKAA2, APPL1, HEATR5B, PCNX1, VPS8, WDFY3, SETDB2, ARMC2, TSPAN14, UBN2, RAB6A, AGTPBP1, ZHX1, HTN3, CHFR, GNG11, PCGF5, ZNF17, ZNF782

Transcription factor: CLOCK (clock circadian regulator)
